Gene set: Selenium
Organism: Homo sapiens
Source: Harmonizome dataset CTD Gene-Chemical Interactions
Set type: chemical
Association: gene-chemical associations by manual literature curation
Measurement: association by literature curation
A chalcogen that has formula Se. (Chemical Entities of Biological Interest Ontology, CHEBI_27568)
Link: http://ctdbase.org/detail.go?type=chem&acc=D012643

Genes (121):
- A2M (alpha-2-macroglobulin)
- AEBP2 (AE binding protein 2)
- AKT1 (AKT serine/threonine kinase 1)
- ALDH1L1 (aldehyde dehydrogenase 1 family member L1)
- ALOX5 (arachidonate 5-lipoxygenase)
- AOX1 (aldehyde oxidase 1)
- APOB (apolipoprotein B)
- APOE (apolipoprotein E)
- AR (androgen receptor)
- ARG1 (arginase 1)
- AS3MT (arsenite methyltransferase)
- BAX (BCL2 associated X, apoptosis regulator)
- BCL2 (BCL2 apoptosis regulator)
- BCL2L11 (BCL2 like 11)
- BID (BH3 interacting domain death agonist)
- BIRC5 (baculoviral IAP repeat containing 5)
- CASP3 (caspase 3)
- CASP8 (caspase 8)
- CASP9 (caspase 9)
- CAT (catalase)
- CD44 (CD44 molecule (IN blood group))
- CDK1 (cyclin dependent kinase 1)
- CDK2 (cyclin dependent kinase 2)
- CDKN1A (cyclin dependent kinase inhibitor 1A)
- CLDN5 (claudin 5)
- CYP1A1 (cytochrome P450 family 1 subfamily A member 1)
- CYP1A2 (cytochrome P450 family 1 subfamily A member 2)
- CYP2E1 (cytochrome P450 family 2 subfamily E member 1)
- DIO1 (iodothyronine deiodinase 1)
- DIO2 (iodothyronine deiodinase 2)
- DNMT1 (DNA methyltransferase 1)
- EGF (epidermal growth factor)
- FADD (Fas associated via death domain)
- FAS (Fas cell surface death receptor)
- FGFR1 (fibroblast growth factor receptor 1)
- FOS (Fos proto-oncogene, AP-1 transcription factor subunit)
- FOXO3 (forkhead box O3)
- FSHB (follicle stimulating hormone subunit beta)
- GFAP (glial fibrillary acidic protein)
- GLRX2 (glutaredoxin 2)
- GLUD1 (glutamate dehydrogenase 1)
- GNMT (glycine N-methyltransferase)
- GPX1 (glutathione peroxidase 1)
- GPX2 (glutathione peroxidase 2)
- GPX3 (glutathione peroxidase 3)
- GPX4 (glutathione peroxidase 4)
- GSK3B (glycogen synthase kinase 3 beta)
- GSR (glutathione-disulfide reductase)
- GSTA3 (glutathione S-transferase alpha 3)
- GSTP1 (glutathione S-transferase pi 1)
- H3-4 (H3.4 histone, cluster member)
- H4C16 (H4 histone 16)
- HMOX1 (heme oxygenase 1)
- HPGDS (hematopoietic prostaglandin D synthase)
- HSPA1A (heat shock protein family A (Hsp70) member 1A)
- IFNG (interferon gamma)
- IGFBP3 (insulin like growth factor binding protein 3)
- IKBKB (inhibitor of nuclear factor kappa B kinase subunit beta)
- IL10 (interleukin 10)
- IL1B (interleukin 1 beta)
- IL2 (interleukin 2)
- IL4 (interleukin 4)
- JUN (Jun proto-oncogene, AP-1 transcription factor subunit)
- KLK3 (kallikrein related peptidase 3)
- LDLR (low density lipoprotein receptor)
- LEP (leptin)
- LHB (luteinizing hormone subunit beta)
- LRP8 (LDL receptor related protein 8)
- MAPK1 (mitogen-activated protein kinase 1)
- MAPK3 (mitogen-activated protein kinase 3)
- MAPK8 (mitogen-activated protein kinase 8)
- MAPK9 (mitogen-activated protein kinase 9)
- MME (membrane metalloendopeptidase)
- MMP13 (matrix metallopeptidase 13)
- MSRB1 (methionine sulfoxide reductase B1)
- MYC (MYC proto-oncogene, bHLH transcription factor)
- NANOG (Nanog homeobox)
- NES (nestin)
- NFE2L2 (NFE2 like bZIP transcription factor 2)
- NFKBIA (NFKB inhibitor alpha)
- NOS2 (nitric oxide synthase 2)
- NQO1 (NAD(P)H quinone dehydrogenase 1)
- NRF1 (nuclear respiratory factor 1)
- OCLN (occludin)
- OGG1 (8-oxoguanine DNA glycosylase)
- PARP1 (poly(ADP-ribose) polymerase 1)
- POU5F1 (POU class 5 homeobox 1)
- PPARG (peroxisome proliferator activated receptor gamma)
- PRICKLE2 (prickle planar cell polarity protein 2)
- PTGES (prostaglandin E synthase)
- PTGR1 (prostaglandin reductase 1)
- PTGS2 (prostaglandin-endoperoxide synthase 2)
- PTPN1 (protein tyrosine phosphatase non-receptor type 1)
- RAF1 (Raf-1 proto-oncogene, serine/threonine kinase)
- RELA (RELA proto-oncogene, NF-kB subunit)
- RUNX3 (RUNX family transcription factor 3)
- RXRA (retinoid X receptor alpha)
- SELENBP1 (selenium binding protein 1)
- SELENOF (selenoprotein F)
- SELENOP (selenoprotein P)
- SELENOW (selenoprotein W)
- SLC13A4 (solute carrier family 13 member 4)
- SOD2 (superoxide dismutase 2)
- SORD (sorbitol dehydrogenase)
- SOX2 (SRY-box transcription factor 2)
- SPP1 (secreted phosphoprotein 1)
- STAT3 (signal transducer and activator of transcription 3)
- TBXAS1 (thromboxane A synthase 1)
- TERT (telomerase reverse transcriptase)
- TGFB1 (transforming growth factor beta 1)
- TH (tyrosine hydroxylase)
- TIMP1 (TIMP metallopeptidase inhibitor 1)
- TIMP2 (TIMP metallopeptidase inhibitor 2)
- TJP1 (tight junction protein 1)
- TNF (tumor necrosis factor)
- TNFRSF10B (TNF receptor superfamily member 10b)
- TP53 (tumor protein p53)
- TXNRD1 (thioredoxin reductase 1)
- TXNRD2 (thioredoxin reductase 2)
- VIM (vimentin)
- ZFP42 (ZFP42 zinc finger protein)
